Organism: Mus musculus
Source: Enrichr library Allen Brain Atlas
Set type: genes expressed above or below the brain average in a brain structure
Resource: http://www.brain-map.org/

Up-regulated or higher (301):
Lpcat3, Ndst2, Cacna1b, Ebna1bp2, Inhbc, Cabp4, Rars2, Hoxc6, Cav2, Clca2, Ap1g1, Ppp1r3f, Slc5a1, Pars2, Slc30a4, Serpini2, Ypel3, Birc2, Polr2f, Tmem160, Cwc22, Ccdc81, Fancg, Cldn17, Igsf21,
Erap1, P4ha3, Taf6, Abtb1, Pkdrej, Ecd, Ssbp3, Cd300lb, Pick1, Lrp3, Slc10a7, Kcnmb3, Sos2, Ssr4, Rad18, Rusc2, Med1, Usp10, Rnf138, Cnpy4, C17ORF49, Niban1, Aldh1b1, Nudt14, Wnt11,
MORC2, Nmur2, Lypd3, Stom, Fat1, Etfa, Fbf1, Mdc1, Ift56, Glis1, Polr2k, Lig1, Larp1, Slc37a1, Vezf1, Cimap1d, Rnf151, KIAA0101, Flii, Kat14, Hint2, Zfp830, Tyw2, Myct1, Aldh3a1,
Med10, Cmklr1, Phyh, Slc16a5, Ppt1, Rhoj, Zfp281, Ythdc1, Samd4b, Zfp366, Ppp1r15b, E2f3, Gnb4, Ostm1, Hcrt, B3gnt2, Cxcr1, Zbtb34, Kdm4d, Thoc3, E2f4, Chst4, Insyn2a, Slc27a3, Col24a1,
Rab9, Treml1, Mcm7, Cd180, Timm8b, Wrap53, Luzp2, Nfrkb, Itga2b, Npepl1, Ankra2, Gtf3c1, Mical3, Gpr21, Ccna2, Mindy1, Asah1, Cdk15, Yju2, Tmpo, Hoxc11, Dab2ip, Pglyrp3, Pdgfa, Cyld,
LOC100129361, Adora2b, Pik3ap1, Leng9, Tfe3, Emd, Clic5, Pkd1l1, P2rx1, Twist2, Tslp, KIAA1462, Lag3, Foxo3, Zc3h14, Ccr3, Mixl1, Selplg, Zc3h12a, Lgals12, Ccl5, Tbx3, Tlx2, Znhit2, Zfp697,
Pcsk7, Hgf, Akirin1, Insig2, ADSS, ZNF395, Lnx1, Tusc2, Zfp652, Hnf1a, Alkbh8, Plaur, Adh5, Ldaf1, Polr3h, Nexn, Hs3st2, Pax4, Angptl3, Osbp, Zmynd15, Elk3, Dpep3, Prokr1, Pigk,
Tmem247, ZNF3, Tbrg1, Plk4, C12ORF71, Cish, Casp3, Iho1, Fam120a, Slc30a7, Gipr, Ascc1, Dnttip2, Cpa5, Ttll9, Rest, Ash1l, Irx6, OR11L1, E2f7, Popdc3, Fli1, Ppp6c, Evx1, Hsdl1,
Afap1l1, Txndc15, Xkr7, Alg6, Dut, Runx1, Sh3bgrl, Fam234a, Prss22, Tmod4, Espl1, Pitx3, OR7C1, Lsm14b, Pcdha3, L3mbtl3, Col22a1, Ndfip2, Syt12, Gng2, Aph1b, Rom1, Cdc34, Brd7, Dct,
Mtx2, Sh3bp1, Otud7b, Zc3h6, Dus4l, Tapbp, ZNF777, Gpr35, Grpr, Esrp1, Mrm3, Apex2, Inppl1, Mmadhc, Tpd52, Scn11a, LTO1, Rabif, Prickle3, Pik3r5, Ndufc2, Sfrp4, Kctd10, Disc1, Pde6d,
Gimap8, Ndst1, PIH1D3, Ccr10, Vps72, Ager, Slpi, Acot12, Nfs1, Ssh1, Fdft1, Zdhhc9, Zbed3, Ppp1ca, Tppp2, Tbcd, Bmal2, CHST6, Cdk19, Lrrn4cl, Afg1l, Prpf39, Kcnj1, Lxn, Lrriq1,
Vps37a, Ambra1, Rhbdl2, Nr1i3, C15ORF52, Rtl1, Gmpr2, Ier3, Cox17, Aga, D130043K22Rik, Zbtb10, Ocrl, Lpar3, Slc35a5, Nanos2, Hddc3, Mob1a, Tmub2, Tmbim4, Foxn4, Rell1, Sh3gl3, Bmp4, Trp53inp1,
C5ORF52

Down-regulated or lower (300):
Chtf18, Ctdsp2, Cflar, Itga3, Cacybp, Slc12a8, Usp43, Syap1, Klrg2, Pgk2, Mtss1, Lca5l, Tmem106c, Tead1, Elovl3, NAT6, Fuz, Hspg2, Il13ra1, Crygd, Fam162b, Tor1b, Zfp687, Cd84, Dok7,
Scamp4, Cela1, TP63, Adam21, Lmx1b, Pth, LOC102723899, Ctss, Sfr1, Nfib, Aldh9a1, Tcaf2, Lilrb4a, Trpm6, Gfral, Pglyrp1, Iqcf1, Asb9, Cyp51, G3bp1, Fgf14, Ahcy, Parp4, Lgals3bp, Orc1,
Tmx3, Rab8a, Cd200r1, Dpy19l4, Gabra2, Ints7, Kcnk4, Grhl2, Wbp4, Unc119, Pudp, Il31ra, KIAA0040, Ccdc146, Pla2g12a, Mc3r, Mtm1, Kcnj16, Troap, Pla2g4a, Gpc4, Masp2, Gnrhr, Slc16a3, Surf6,
Atic, Cfd, Esco2, Impg2, Pkd1l2, Ermap, Cdk1, Nt5c3, Fchsd1, Cldnd2, Mrpl32, Aldh1a2, Hal, Sall4, Mab21l3, Trim47, Aldh18a1, Plpp2, Dbx1, Lztfl1, Pgf, Chad, Uts2, Tmx1, Tcl1,
Alpk3, Amtn, Myo1h, C4ORF17, Tube1, Fgd1, Smoc1, Atad5, Nags, Ripk2, Slc47a1, LOC102723903, Slc35e1, Pdlim4, Lrr1, Kdm4c, Treml2, Fign, Slc35a3, Or51e1, Kcnh8, Hmga1, Fgd6, Reg3a, Gtpbp10,
Zbtb49, Tbx2, Il7, C16ORF62, Rhbdd2, S100a3, Fbxl12, Rhoc, Trim42, Rps15a, Odam, Trmu, Slurp1, C2ORF70, Ccl22, Ddx28, Pde6b, Tshb, Ttf2, Cel, ZNF804B, Camp, Ampd3, Rab3il1, Fibp,
ZNF205, Ccn5, Slc11a2, Mfsd2a, Slc13a3, Tomm20, Mogat2, Krtcap3, Rhebl1, Tmem45a, REG1B, Trim9, Wdr31, Eif4a3, Zfp30, Lefty1, Fgg, Vps50, Pla2r1, Slc39a6, Fxyd4, Slc38a4, Dmbt1, Gpr65, Fbxl13,
Cep63, CYP4F8, Noxo1, C11ORF70, Pex3, Mei4, Spast, Tars1, Trim31, Spag4, Pheta2, Reps1, Mex3d, Mgmt, Kcne3, Traf4, Cdhr2, Adamts1, Mageb5, Gulp1, Crabp2, Igf2bp1, Epo, APOBEC3B, Cmklr2,
Tspan10, Tcf15, Fchsd2, P2ry10, Pnma3, Vash2, Hvcn1, Tmub1, Mogat1, Dusp2, Sult6b1, Trim56, C17ORF98, Fbxo28, Calhm4, Utf1, Amy2b, Prkag3, Efemp2, Mrap2, Mmp3, Rai1, Them5, Cmtm8, Cd46,
Ap2a1, Cmpk2, Fam89b, Crispld2, Serp1, Slc44a4, Fgd4, Zdhhc12, Nup58, C11ORF94, FAM127A, C19ORF38, Fkbp9, Gjb5, Orai1, Rnf216, C15ORF43, Tmem80, Slc39a2, Palb2, Ccnb2, Smpd2, Cubn, Taar5, Tmprss11f,
Ahcyl2, Itgb3bp, C17ORF89, Cox16, Lyg1, Ppp4c, Zswim5, Neu2, Ostn, Hoxc9, Rasip1, Loxl4, Zfp182, Rarres2, C14ORF37, Il1r2, Col13a1, Cma1, Tas1r3, Gp2, Taf9b, Ifitm5, Muc6, Slc9a8, Rpn2,
Ctrl, Stat3, Ncapg, Pakap, Mill2, Kyat1, Zfp560, Nudcd2, Tob2, Lgals3, Slc26a6, Cenpn, Gpc6, Pafah1b3, ZNF778, Tmem14c, Srebf1, Tmem107, Ckap2l, Golph3l, Parp10, Pole3, Adgrb3, Kirrel2, Suv39h2

Gene list: Visceral area, layer 6a
